Organism: Homo sapiens
Source: Enrichr library Cancer Cell Line Encyclopedia
Set type: genes highly expressed in a cancer cell line relative to other lines
Resource: https://portals.broadinstitute.org/ccle/home

Genes (309):
ABCA12 ABCA6 ABCB9 ADA2 ADGRE1 ADPRH AICDA ALDH1L1 ALDH1L2 ANKRD36BP2 ANO3 APOL3 AQP9 ARHGAP31 ARHGAP6 ARIH2OS ASPA ATF5 AXDND1 B3GNT2 BCAS3 BCL2 BCL2A1 BCL2L10 BHLHE22
BIN2 BLK BTG1 BTLA C1RL-AS1 C20orf204 C5AR1 C9orf57 CACNG3 CALHM1 CBX7 CCL22 CCL4 CCR7 CCR9 CD22 CD27 CD300A CD37 CD48 CD69 CD79A CD80 CD86 CDC42SE2
CDK17 CES5A CETP CFAP54 CIMAP1B CLDN14 CLEC2D CLEC4C CLECL1 CLIC2 CNR2 COL24A1 CPNE5 CR2 CRTAM CXCL9 CYLD CYTH1 CYTIP DENND4A DNAH7 DNAJB9 DNAJC14 DNASE1L3 DOK2
DRC9 DUSP2 DUSP22 EBI3 EGOT ELK4 ENTPD1 ERC2 ETFBKMT F13A1 FAM218A FBXW7 FCER2 FCMR FCRLA FFAR2 FGD2 FGR FICD FLJ25758 FMNL3 GHR GORAB GPR132 GPR15
GPR183 GPR65 GPR84 GPRC5D GPSM3 GVINP1 H2AC16 H2BC17 HCG26 HCK HHLA2 HLA-DOB HLA-DPB1 HLF HVCN1 HYAL4 IFI44L IFNB1 IGHM IGHV3-23 IGHV3-7 IGKC IKZF2 IL10RA IL12B
IL21R IL23A IL2RB IL3RA IL4I1 ILDR1 INHBE IPCEF1 IRAK3 IRF4 IRF7 ISCU ITGAL ITGB7 JAK3 KCNMB1 KCNN3 LAIR2 LAMP3 LAX1 LCE1B LGALS14 LGALS2 LILRA4 LILRB1
LILRB4 LINC00158 LINC00528 LOC100127974 LOC100130100 LOC100131733 LOC100505500 LOC100505746 LOC100506107 LOC100506258 LOC100506797 LOC100507006 LOC100507389 LOC100507594 LOC100507616 LOC100652994 LOC152225 LOC283663 LOC284561 LOC284837 LOC285972 LOC338758 LOC338817 LOC400958 LOC554206
LOC619207 LOC728175 LOC731424 LRRC25 LRRK2 LTA LY86 LY9 LYLDT1 MAB21L3 MAGEB1 MAP4K1 MCOLN2 MEI1 MIA2 MIR155HG MIR29C MIR4500HG MNDA MOB3A MON2 MROCKI MS4A1 MZB1 NAPSB
NCF2 NEK8 NEXMIF NFKB2 NINJ2 NLRP1 NLRP11 NLRP4 OAS2 OR2B6 OTP P2RX7 P2RY10 PAOX PARM1 PARP15 PATL2 PCDH11Y PIGR PILRA PIM2 PKHD1L1 PLA1A PLAAT2 PLEK
PLXNC1 PNOC POPDC2 POU2F2 PPM1A PPTC7 PRKCB PRRT3 PXDNL RAB21 RAD9B RASGRP3 RELB REPS2 RGS1 RIPOR2 RNASE6 RORA RUBCN SAMD3 SCARNA2 SEL1L SELL SELPLG SERPINB10
SESN2 SHISA8 SIX3 SLAMF1 SLAMF6 SLAMF7 SLC10A7 SLC39A9 SLC6A4 SLCO5A1 SNX11 SNX25 SP140 SPCS2 SPIC SSX1 STAT2 STX11 TAPBPL TBX22 TFEB THEMIS2 THSD7B TLR10 TLR7
TMEM140 TMIE TMSB4Y TNF TNFRSF13B TNFRSF13C TNFRSF17 TNFRSF8 TNFSF14 TNFSF9 TRAC TRAF1 TRAF3IP3 TRAJ41 TRAT1 TREML2 TRIM55 TRIM69 TYROBP UGT2B17 UNC119 UNC13C UPB1 UTS2B VNN2
WDR91 XK XRN1 ZBTB32 ZC3H12D ZFAT ZFP57 ZNF341 ZNF385C

Set: JVM3 HAEMATOPOIETIC AND LYMPHOID TISSUE
